pulmonary emphysema
Rattus norvegicus, Alliance of Genome Resources disease annotations

A chronic obstructive pulmonary disease that is characterized by permanent enlargement of air spaces distal to the terminal bronchioles and the destruction of the alveolar walls.

Identifier: DOID:9675
Synonyms: Centriacinar Emphysema; centriacinar emphysemas; Centrilobular Emphysema; centrilobular emphysemas; Focal Emphysema; focal emphysemas
Parent terms: is a chronic obstructive pulmonary disease; is a Emphysema
Evidence codes: IDA direct assay; IEA electronic annotation; IEP expression pattern; IMP mutant phenotype

Associated genes (55):
- Alb (albumin): marker via orthology, IEA based on ALB (Hsa)
- Bloc1s6 (biogenesis of lysosomal organelles complex 1 subunit 6): implicated via orthology, IEA based on Bloc1s6 (Mmu)
- Ccl11 (C-C motif chemokine ligand 11): marker via orthology, IEA based on CCL11 (Hsa)
- Ccl12 (C-C motif chemokine ligand 12): marker via orthology, IEA based on CCL2 (Hsa)
- Ccl2 (C-C motif chemokine ligand 2): marker via orthology, IEA based on CCL2 (Hsa)
- Ccr5 (C-C motif chemokine receptor 5): marker via orthology, IEA based on CCR5 (Hsa)
- Clptm1l (CLPTM1-like): implicated via orthology, IEA based on CLPTM1L (Hsa)
- Csf3 (colony stimulating factor 3): implicated via orthology, IEA based on CSF3 (Hsa)
- Cst3 (cystatin C): marker via orthology, IEA based on CST3 (Hsa)
- Ctss (cathepsin S): marker via orthology, IEA based on CTSS (Hsa)
- Cxcl10 (C-X-C motif chemokine ligand 10): marker via orthology, IEA based on CXCL10 (Hsa)
- Cxcl9 (C-X-C motif chemokine ligand 9): marker via orthology, IEA based on CXCL9 (Hsa)
- Cxcr3 (C-X-C motif chemokine receptor 3): marker via orthology, IEA based on CXCR3 (Hsa)
- Ednra (endothelin receptor type A): implicated, IMP PMID:19897563
- Egr1 (early growth response 1): marker via orthology, IEA based on EGR1 (Hsa)
- Elane (elastase, neutrophil expressed): implicated, IMP PMID:12186827
- Ephx1 (epoxide hydrolase 1): implicated via orthology, IEA based on EPHX1 (Hsa)
- Fga (fibrinogen alpha chain): marker, IEP PMID:20949089
- Fstl1 (follistatin-like 1): implicated via orthology, IEA based on Fstl1 (Mmu)
- Fut8 (fucosyltransferase 8): implicated via orthology, IEA based on Fut8 (Mmu)
- Gclc (glutamate-cysteine ligase, catalytic subunit): implicated, IDA PMID:19879314
- Gstm1 (glutathione S-transferase mu 1): implicated via orthology, IEA based on GSTM1 (Hsa)
- Gstm2 (glutathione S-transferase mu 2): implicated via orthology, IEA based on GSTM1 (Hsa)
- Gstm5 (glutathione S-transferase, mu 5): marker via orthology, IEA based on GSTM3 (Hsa)
- Gstp1 (glutathione S-transferase pi 1): implicated via orthology, IEA based on GSTP1 (Hsa)
- Hdac2 (histone deacetylase 2): marker, IEP PMID:23326540
- Hmox1 (heme oxygenase 1): implicated via orthology, IEA based on HMOX1 (Hsa)
- Il18 (interleukin 18): marker, IEP PMID:23392573
- Ins1 (insulin 1): implicated via orthology, IEA based on INS (Hsa)
- Ins2 (insulin 2): implicated via orthology, IEA based on INS (Hsa)
- Itgb6 (integrin subunit beta 6): implicated via orthology, IEA based on Itgb6 (Mmu)
- Jun (Jun proto-oncogene, AP-1 transcription factor subunit): implicated via orthology, IEA based on Jun (Mmu)
- Keap1 (Kelch-like ECH-associated protein 1): marker via orthology, IEA based on KEAP1 (Hsa)
- Kl (Klotho): implicated via orthology, IEA based on Kl (Mmu)
- Mmp1 (matrix metallopeptidase 1): implicated via orthology, IEA based on MMP1 (Hsa)
- Mmp1b (matrix metallopeptidase 1b (interstitial collagenase)): implicated via orthology, IEA based on MMP1 (Hsa)
- Mmp2 (matrix metallopeptidase 2): marker, IEP PMID:19897563
- Mmp9 (matrix metallopeptidase 9): implicated via orthology, IEA based on MMP9 (Hsa) | marker, IEP PMID:19897563
- Mus81 (MUS81 structure-specific endonuclease subunit): implicated via orthology, IEA based on Mus81 (Mmu)
- Nfe2l2 (NFE2 like bZIP transcription factor 2): marker via orthology, IEA based on NFE2L2 (Hsa)
- Nfkbia (NFKB inhibitor alpha): implicated, IDA PMID:20472710
- Nos2 (nitric oxide synthase 2): marker, IEP PMID:20472710
- Nqo1 (NAD(P)H quinone dehydrogenase 1): marker via orthology, IEA based on NQO1 (Hsa)
- Plagl2 (PLAG1 like zinc finger 2): implicated via orthology, IEA based on PLAGL2 (Hsa)
- Ptgs2 (prostaglandin-endoperoxide synthase 2): implicated, IMP PMID:20472710
- Ptma (prothymosin alpha): implicated via orthology, IEA based on Ptma (Mmu)
- Ptmal3 (prothymosin alpha like 3): implicated via orthology, IEA based on Ptma (Mmu)
- Ptmal5 (prothymosin alpha like 5): implicated via orthology, IEA based on Ptma (Mmu)
- Serpina1 (serpin family A member 1): implicated via orthology, IEA based on SERPINA1 (Hsa)
- Sftpc (surfactant protein C): implicated via orthology, IEA based on SFTPC (Hsa)
- Smo (smoothened, frizzled class receptor): implicated via orthology, IEA based on Smo (Mmu)
- Smpd3 (sphingomyelin phosphodiesterase 3): marker via orthology, IEA based on SMPD3 (Hsa)
- Spink5 (serine peptidase inhibitor, Kazal type 5): marker via orthology, IEA based on SPINK5 (Hsa)
- Tgfb1 (transforming growth factor, beta 1): implicated via orthology, IEA based on TGFB1 (Hsa)
- Tlr4 (toll-like receptor 4): implicated via orthology, IEA based on Tlr4 (Mmu)
